Organism: Homo sapiens
Source: miEAA, miRTarBase mature

microRNAs (20):
- hsa-miR-10a-5p
- hsa-miR-10b-5p
- hsa-miR-122-5p
- hsa-miR-129-5p
- hsa-miR-143-5p
- hsa-miR-192-5p
- hsa-miR-193b-3p
- hsa-miR-3135b
- hsa-miR-339-5p
- hsa-miR-3652
- hsa-miR-377-5p
- hsa-miR-4430
- hsa-miR-4775
- hsa-miR-500b-3p
- hsa-miR-504-3p
- hsa-miR-5692a
- hsa-miR-5698
- hsa-miR-590-3p
- hsa-miR-6499-3p
- hsa-miR-6823-5p

microRNA set: CHDH
